# Acute Cholangitis

Organism: Homo sapiens
Source: Harmonizome dataset DisGeNET Gene-Disease Associations
Set type: disease
Association: gene-disease associations curated from genetic association studies
Measurement: genetic association by data aggregation from genome-wide association and other genetic association studies

Genes (10):
- ACR (acrosin)
- ADAMTS13 (ADAM metallopeptidase with thrombospondin type 1 motif 13)
- ALB (albumin)
- CAT (catalase)
- CRP (C-reactive protein)
- GPT (glutamic--pyruvic transaminase)
- IL7 (interleukin 7)
- THBD (thrombomodulin)
- TREM1 (triggering receptor expressed on myeloid cells 1)
- VWF (von Willebrand factor)

Link: https://www.disgenet.org/browser/0/1/0/C0267917
